HISPIDIN
Homo sapiens, Probes & Drugs

Targets (14):
- XDH (xanthine dehydrogenase): biochemical pActivity 4.4
- ALDH1A1 (aldehyde dehydrogenase 1 family member A1): biochemical pActivity 4.85
- KDM4E (lysine demethylase 4E): biochemical pActivity 4.6
- SMN1 (survival of motor neuron 1, telomeric): biochemical pActivity 6.1
- TDP1 (tyrosyl-DNA phosphodiesterase 1): biochemical pActivity 5.55
- BLM (BLM RecQ like helicase): biochemical pActivity 5.35
- LMNA (lamin A/C): biochemical pActivity 8.3
- PTPN11 (protein tyrosine phosphatase non-receptor type 11): biochemical pActivity 5.2
- POLB (DNA polymerase beta): biochemical pActivity 6.65
- MAPT (microtubule associated protein tau): biochemical pActivity 4.9
- RECQL (RecQ like helicase): biochemical pActivity 6.1
- APEX1 (apurinic/apyrimidinic endodeoxyribonuclease 1): biochemical pActivity 6.1
- HPGD (15-hydroxyprostaglandin dehydrogenase): biochemical pActivity 5.1
- PMP22 (peripheral myelin protein 22): biochemical pActivity 4.07
